TP53RK (TP53 regulating kinase)
Homo sapiens, KEA3, STRING library

Content: functional partners from STRING

Associated proteins (688):
KIF3A MARS1 STIP1 EPHB6 HNRNPA2B1 NELL1 ENY2 CHD6 A1BG-AS1 ALG1 UBA5 RPL9 ELAVL1 PRKAA2 PIK3R4 MERTK ASMTL ILKAP RBM14 ERBB2 POP7 CDK1 NXF2 WDR20 IFT122
CAMK1D GSK3A ARAF IARS2 TOP2A POLR2J SMARCAL1 NRBP1 EEF1A2 NAT10 NWD2 PARVA GMPR2 PDK2 RNASEL FDXACB1 WDR59 TTK NADK EEF1A1 PCYT1B PCSK5 COQ8B RAX2 CTU1
ABRACL FARS2 SNRPC WDR18 IARS1 EDF1 MOS TPD52L2 ALG2 STK17A ATMIN TPRKB RIOK2 PKM AKT3 DAPK2 IRAK2 NSUN4 HSPA8 ALG11 TYW1 NXF5 GSS DBF4B PCYT2
GOSR2 TRMT5 TBC1D2B RPS6KA1 RANGAP1 TIAL1 SNRNP70 ABRA YRDC SNU13 PSMA2 BRWD3 THG1L JAK2 AKT1 JAK1 ADAT2 CDKL2 DPM1 MUSK TRMT6 MATK PERP SRMS AMY1A
HSP90AA1 DYRK1A COMMD4 HNRNPM MRPL42 FYN TOP2B INSR SETD3 RNASEH2C CSNK2A3 ANKK1 USP5 DMWD FECH DHX9 DNAI4 PIF1 POP5 MAP1B MALRD1 PARVB ROCK1 MOCS1 RESF1
ATR MAP3K11 TGDS ABCF3 GYS1 RPL36A CDC42BPA MRPL9 RPUSD4 HSPE1-MOB4 CSNK2A2 PRRX1 TGFBR1 CRYBG3 BMPR1A LYN OSGEP PIGA NSMCE4A BTF3 KIFBP WDFY1 ARPC4 TEN1 FRK
DUSP11 SRXN1 EXOG SLC37A4 CFAP44 EEF2K EPHA3 ROCK2 WDR38 EPHA4 IFITM3 QTGAL CDK4 RPL36AL ITK ARPC1A ALKBH1 BCAS2 ACTR2 UTP11 BMP2K EPHB2 WDR54 AMY2B GTF3C6
EIF6 SGK3 CNBP ENDOG RIPK3 PKDCC ANK2 DOHH MAP3K9 ROR2 PTK7 COMMD10 PSMA7 CHEK1 VARS1 FARSA BMX EPHB1 POLR2I ARPP19 PPOX TSSC4 POLR2H STK38 PBK
PSMA8 PABPN1 XPO5 EXOSC5 INSRR DNA2 EIF2B5 EPHA8 STK32B AXL CSNK2A1 CLK4 LDOC1 RBBP9 DHPS GLRX5 FAM194C PUSL1 TAF5L ZAP70 MAP3K10 RPIA OXSM CDC20 KCNK3
PSMC3 PDE6D TP53 EPHA6 TEC NTNG2 ITSN1 IKBKB FES EIF4E2 CHUK EML4 MAMDC4 PTPA CLK2 CNOT7 NGB COQ8A PLK1 ROR1 CARS1 NSUN6 NAA50 EPHA1 AMY1B
FAM169A PDCD6 TDO2 SMS LCMT2 BMPR2 SLC13A3 MLKL CDK2 AGTR2 ARPC1B KCNK9 RBKS CDK10 SNRPD3 TTBK2 HNRNPH1 NUP107 METAP1 AURKA RASGRP3 NIM1K TEP1 SNRPA1 POLR2L
RNASEH2B NSUN2 IKBKE ALG13 LRRC47 GNB1L MTAP CHORDC1 PATJ ACVR2B EXOSC7 RRP1B CDK11A CDK11B HAS3 DDX42 PUS10 GDA EPHA5 BTF3L4 MTERF3 SLC3A2 PRKACB ROS1 WDR4
ADAT3 GARNL3 LRRK2 TBC1D24 NAPRT HIPK3 ACVR1C GTF2B TARDBP STK32A LGSN MED1 NIP7 EPHA10 LRRK1 AFG1L MAP3K20 IRAK1 SYNJ1 WDTC1 RPUSD2 ACVR1 ROBO1 NCOA5 CTH
BUD23 CDKL5 ISY1-RAB43 TRNT1 URM1 PLCD1 MGAM ARNT PSMA6 NUP43 BLK ACTR3 CSNK1D HNRNPA0 TYK2 RAF1 DRD4 PANK4 ACVR1B INPP5E SRSF10 DAXX CRABP1 CSK EML5
LAGE3 HNRNPA1 MST1R DCP1B NLRP8 STK32C VRK3 PRPF4 CDC7 CPSF1 SYK SEC11A CDKL1 C2orf76 IGF1R WNK1 RGN ULK3 ALG1L1P PRKCI BUD13 HUNK WDFY2 NWD1 PCSK6
PTK6 ITPR2 NTRK2 CDK6 MEOX1 EPHB4 STK38L IFITM1 RPS6KB2 UFM1 DPH1 PSMA1 PHIP CCDC107 NIF3L1 RBMX LUC7L2 DNAJA1 TNNI3K RAD52 EPHA2 DBR1 PRKAA1 PSMA3 TRMT61A
SLC3A1 OXSR1 SAMTOR SYNJ2 CHN2 PIN1 NUP93 MDM2 CDKAL1 LCK RPUSD3 TOP3A CDKL4 ALG5 KSR1 UFL1 DDX10 EID1 FZD3 EPHB3 ZNF407 PSMD9 NLRP9 EGLN3 CBX3
HCCS HNRNPK ERH MRPS6 GSK3B MRGBP TESK2 TYRO3 FARSB BPIFB1 HASPIN SETD4 PTBP1 NDOR1 BTK ANKRD44 PI4KB MMS22L ELAC1 LIMK2 RIOK3 EXOSC3 CDC42EP3 SET AURKC
PLPBP REXO4 AURKB PFDN5 TYW1B WDR73 ERN1 QTRT1 CLK3 PRPS1 POGZ RIPK1 DBF4 RBP5 EMSY MAP3K21 TP53I13 NUP205 OAS1 FURIN EXOSC4 IFITM2 RIPK2 LTK SRSF1
SH2D2A ERN2 NXF2B CCNA1 PDCD6IP SEC11C PRPF19 STK17B GLRX CSNK1E SULT1E1 DMPK TBCK CDK12 VBP1 AMY2A SAE1 ZRANB3 GOT1L1 OCRL TESK1 BMPR1B EPHA7 SRPK1 FZR1
HAS2 MOCS3 TRMO THOC2 IRAK4 COP1 SF3B5 BET1 RPL26L1 GYS2 NAPG TYW2 ASAH2B JAK3 GDF15 MOCS2 BRWD1 PRKCZ HSP90AB1 METAP1D RBBP6 SUPT4H1 IFT80 STK24 DDX39B
PPCDC PCBP2 ADCK5 TBK1 PDK3 LSM1 CTU2 ABL1 EML6 MBIP AMY1C CDC42BPG GART TMEM203 FER CTAG2 TCP1 POLR2G TOP1MT RPL26 ELAC2 GLRX3 TGFBR2 CARS2 NTRK1
EML3 PCYT1A CMAS USP53 ARFGEF2 HCK ITPA PARVG RPL19 PRAME WDR33 ACVRL1 DNAJA4 PSMA5 FOSL2 SACK1G KANK4 ALK NTRK3 TAF5 SNRPE WDR77 ACVR2A LIMK1 EML2
TRMT112 ALG1L2 YES1 TRMT1 KSR2 TIMM29 QTRT2 TRA2B MATR3 PAN3 ANXA2 POLR1D PAQR8 LSM12 ANK3 CCT4 TBPL2 GRID1 NAMPT RIOK1 ABL2 MAP3K7 WDR17 TRRAP CCT2
DSTYK PRKCQ EIF5 AKT2 TXK MET HNRNPL ADCK1 HIF1A TRIP6 BCL2L2 FGR PDK1 QSOX1 NR2C2AP XPO6 EML1 GLUL RNASEH1 EIF2AK4 ISY1 GON7 NSUN3 PDCD2 CCDC32
PNKP RBM39 ALKBH8 BCKDK CIT SLIT1 DPH7 APTX CSNK2B RIPK4 CDC42BPB EXOSC2 PSME3 AADAC TBL1XR1 NAT8 AGTR1 SRC AMHR2 TSEN2 FXN TEX9 PLPPR2 RPUSD1 NEK9
HSPE1 PDK4 NTNG1 MCM5 PPIH SCYL2 ALYREF TSR3 SLC4A7 XPO1 RPS6KB1 WDR37 SETD6 CDK13 PASK PPIL1 PEDS1 CDC20B TBL1X DPP9 RNPS1 RNASEH2A PTPN23 PLPP7 WRN
EFL1 METTL1 IRAK3 BRAF UGDH OSGEPL1 SGK2 HAS1 TBL2 ANAPC2 ROBO3 SGK1 RAB35
